Organism: Gallus gallus
Source: Gene Ontology annotations
Aspect: biological process
Evidence codes: IEA electronic annotation

Genes annotated directly: involved in, IEA (13):
GCLC, ITGB1BP1, UTS2R, NOS3, LOC427799, P2RY2, AGTR2, LOC101747873, GCLM, A0A8V0YDX3, ADCY6, UTS2, UTS2B

Further genes annotated to more specific terms (41):
A0A8V0Z6Z5 A0A8V0ZHG0 ADORA2B ADRA1B ADRA1D ADRA2C ADRB1 AGT AGTR1 AVPR1B AVPR2C BMPR2 DOCK4 DOCK5 DRD1 EDN1 EDN2 EDN3 EDNRA EDNRB EDNRB2 FBN1 FGB FGG HRH1
HRH2 HTR1A HTR1B HTR1D HTR2B HTR7L ITGA4 ITGA9 ITGB1 KNG1 NOS1 OXTR S100A1 SERPINF2 SVEP1 TBXA2R

GO term: blood vessel diameter maintenance
Any process that modulates the diameter of blood vessels.
Identifier: GO:0097746
Synonyms: blood vessel diameter homeostasis; regulation of blood vessel diameter
Parent terms: is a vascular process in circulatory system; is a regulation of tube diameter; part of blood circulation
Child terms with annotated genes: maintenance of blood vessel diameter homeostasis by renin-angiotensin (4); regulation of vasoconstriction (25); vasoconstriction (9); vasodilation (9)
